# hsa-miR-25-3p

Organism: Homo sapiens
Source: ENCORI (starBase), predicted sites supported by Argonaute CLIP-seq

Targets (1609):
PRDX5, KMT5B, PCNA, PDSS2, MRFAP1L1, SNAP91, MARCKS, TPM1, SLFN5, C5orf24, KIF5B, ATN1, XBP1, CLCC1, AICDA, AGFG1, SCML2, BCAT1, ANTXR1, CD46, TFPI2, ZNF804A, SNX10, MFF, NFIA,
XPR1, CCL22, ZNF776, PI15, RNF217, FMR1, SLC24A3, PRKAA1, ATP8B2, PELI1, INSIG2, ZC2HC1A, CAVIN2, MAPK1IP1L, SREK1, ZNF267, MYCL, GLS, NSD3, PYGO2, SLC9A7, MAN2A1, ERBIN, TRIO, KATNIP,
SKIL, FHL2, SNRPN, JUN, KDM4B, TRAF3, TESK1, FARP1, TMF1, CTDSPL2, AC009779.3, SATB2, ARCN1, ESRP1, WDR81, GUCY1A1, PIK3R1, TGIF1, RIC3, MEIS3, EP400, GSK3B, GANAB, MAP4K4, DYRK2,
LIMCH1, FZD10, ANKRD46, DCTN3, HMGCS2, MBD2, SETD1B, LYPLA1, DNAJC5, DNM1L, KLHL14, DIDO1, CEND1, CENPK, MCM2, PTPRG, CREB3L2, RAB3C, CGGBP1, COPS2, STAG2, BCL11A, ZNF430, PLPPR4, SGK3,
BTG1, ZMIZ1, DDX3X, FAR1, RIC1, NLK, HOXB8, TRIP13, PLEKHG3, CPLX1, SLC6A1, CALU, SRSF3, CEP135, SOBP, SMAD3, SLC40A1, ASB1, MOAP1, CENPF, TLR4, SYNDIG1, MTF2, TMEM263, CCDC144A,
PALM2AKAP2, ITGA5, DACT1, WASF3, ATP6V0A2, NPTX1, VAT1, DBT, TECPR2, EPB41L3, SETD7, FGF5, YWHAH, ZNRF2, KCTD2, DNAJB9, GAA, ZMAT3, RAC1, PWP1, GRHL2, BTG2, DLST, ZCCHC2, RPL28,
DNAAF9, AP1M2, ZNF654, CLSPN, DCAF6, DKK3, KIFBP, RALYL, SCARB2, KPNA5, RAB1A, AFAP1, LATS1, CAND1, DCN, TTPAL, FBXW7, SNAPC1, EDIL3, LONP2, STYX, CHML, IPO5, STAU2, ARIH2,
SYPL1, CDC42EP2, KLC1, EEIG1, HBS1L, FRS2, COG3, MPP1, WASL, CRKL, ZNF714, COL1A2, RUNX1T1, AARS1, MAP4K3, PER2, RBM39, SYBU, SEC62, HMGA2, RAB18, RNF103, SC5D, MPPED2, ELOA,
APLP2, GPD2, PRKAB2, H3-5, DSC3, TULP4, ATP2A2, PFN2, BAZ2B, CNR1, ERP44, PEX3, MYNN, ZHX1, KHNYN, PSMD14, ACVR2B, ZHX2, MAP9, IFNAR2, KAT2B, ATP5MJ, TRIAP1, EPDR1, SLC25A10,
RFX1, AGO1, NFATC2IP, MME, LIMA1, ROBO1, MAFK, CCNE2, TNRC6B, HAND2, PRPF40A, CD44, BRPF3, CD69, SOX4, FBN1, CHMP7, SNTB2, TXLNA, EP300, SLC25A32, ITGAV, WRNIP1, SFXN1, SIRPA,
KLHDC10, SLC30A7, MYLIP, ZNF506, EDEM1, PCDH1, MDM2, TMEM98, NEMP1, SLC7A6, TNKS, TRIM25, ZBTB18, TMEM50A, RBM47, STOM, GOLPH3L, CHGA, SEL1L, DSTYK, ARFGEF2, KIAA0040, OTUD4, PEAR1, UBE2Q2,
RAB8B, TTYH3, TMEM128, RANBP9, FGD6, USP46, NRAS, SMIM14, ATOX1, SLC7A1, MAST3, CBLN4, ABHD13, GNS, ARHGEF17, MOB4, KPNA1, ZBTB26, CNEP1R1, FST, USP31, ABCC5, APMAP, TMCC3, RASSF3,
LIN7C, UBIAD1, BCL2L11, ATP6V1H, PPP2R5A, PUS7L, ARL2BP, SSR2, CPSF2, RIMKLB, SESTD1, MYEOV, ABHD12, ARID5B, VEZT, MKRN2, ZNF595, BASP1, HOXA9, MAGOHB, GOLM2, TRIM36, DPYSL2, EFNB2, TM2D2,
CD59, ANGEL2, CDK5R1, SH3PXD2A, HIPK1, EFR3A, MBNL3, TCEAL4, MTFMT, POLR2M, LRCH2, TACC2, USP21, GLYR1, TAF1, GABPB1, IREB2, SSBP3, FAS, PNISR, FNDC3B, ATP10D, PTPN3, COX20, DAB2IP,
SPAG5, MTF1, MRPL37, SVIP, TLCD4, WDFY3, ANXA7, NR1D2, AGGF1, MYO5A, AC093884.1, LIN54, HAPSTR1, KLHL42, MET, ARID1B, PEX5, ZFC3H1, PAPOLA, SIK2, PAQR3, MAST4, ROBO2, WNT5A, EPB41L4A,
ITPRID2, CHST12, ZNF207, UBE2W, KAT6A, LYSMD4, ATP5PB, SBNO1, EIF5B, PPP1R12B, SH3BP4, SAR1B, ADAM10, RFFL, PSD3, TET3, ZNF827, NOVA1, MEX3C, GNG12, CCSER2, CDKN1B, GSTA4, VPS50, GREM1,
NRXN3, AP000295.1, AFF3, MED29, CIDEC, ADD1, CNOT4, FOSL2, NRF1, MARCHF1, FAM220A, MSANTD4, CDR2L, RALA, CXXC5, NEDD4L, SLC16A10, MBD1, DOCK4, TMEM87A, RNF4, SUN1, TENT4A, CILK1, BZW1,
IMPA2, AP1G1, TACC1, PCDH9, INIP, NUP160, CCT6A, SLAIN2, PPP1R12A, IL1R1, ATRNL1, CD47, HRH1, JRKL, CALCOCO2, OLFM1, MARK1, JADE1, CLTC, IL6ST, GTF3C4, SGPP1, ARID3A, TRAFD1, MIMS1,
ZFAND6, TMX4, SEPTIN8, ALKBH3, EMCN, GRIA1, TGM2, ELL2, GLCCI1, EPN2, ADI1, TXNRD1, MPHOSPH8, DST, RPL22L1, LTBP2, ELOVL6, PKDCC, SYT1, CPTP, RRBP1, PLCL2, EZH2, CAMK1D, ATAD2B,
UBAC2, TNFRSF10B, PCDH11X, KBTBD11-OT1, NTN4, SOX9, NEO1, FUBP1, FBXO28, SYNJ1, PRELID3B, SEPTIN4, CLTA, GOLM1, ZBTB34, UBTD2, CFAP263, CPD, USP34, ADGRL4, CHD9, PTAR1, SPSB1, DUSP5, KDELR2,
SSR3, MICU1, SLC12A5, S1PR1, TEX2, ABCD3, ZNF292, NAB1, NKX3-1, LCOR, PPP1R12C, SH2B3, BAG5, SLC50A1, EIF2AK2, H3-3B, IRS2, GPRASP3, HERC4, BCL11B, FRY, EGR1, CLK3, REV3L, SMU1,
NUTF2, TAGAP, PROSER1, COL12A1, SRXN1, FOXN2, AC098850.3, LPP, CDC42, TTC17, E2F3, PGAM5, PTPRJ, RNF214, IGFBP5, MSH2, IDH3A, ABCA1, ZNF92, POFUT3, QSER1, GPRC5A, PLEKHB2, PRKAA2, HOXD1,
AIFM1, MARS1, CD55, VSIG10, VMP1, OGFOD1, CNKSR2, ATXN7, ATRX, MRS2, MTDH, IGFBP3, FAM13B, ITM2B, ZFHX4, RPRD2, DCP1A, LGALS3BP, CELSR3, ATP13A3, SREK1IP1, ARPC2, CNOT2, SMIM26, SLC1A2,
TNPO3, RECK, PMM2, RAP1B, SLC25A36, AURKA, CELF2, HMX3, SIK1, IBTK, TRAM2, TIA1, HDHD2, ATP8B1, RASAL2, HMGCR, G3BP2, TMEM242, RNF13, ARHGEF10, CPEB3, KLHL15, STEAP3, EVX2, PITPNM2,
SOX11, GOLGA1, HOXD13, INSR, SOCS5, RNF125, HEG1, E2F7, ARK2N, PHC3, YIPF5, FBXO11, ZDHHC6, ZNF791, ATMIN, HNRNPA3, RYK, KCNA1, STAT2, NUDT21, SRL, STRN, VCF1, SCG5, ANKRA2,
TES, FKBP14, INO80E, ENTPD4, CDK16, KLF5, PLP2, TEAD1, AFF4, ZNF507, DDX3Y, CERK, RNF166, PPCS, SLC16A6, RPSA, CNTN1, RHPN2, CASP3, OSGIN2, HDIP1, PPP1R3D, ITSN2, IKZF2, STRN3,
ZBTB20, P3H3, TNFRSF13B, ZNF549, LSM11, HP1BP3, CREB5, PLIN4, PAWR, EEF2K, HAND1, PTEN, FAM174A, SLC25A45, CLDN12, SRD5A1, PLEKHA1, CHERP, PPM1L, TMED10, AL592490.1, CCND1, DCP2, B4GALT1, TMEM9B,
DENND1B, FRYL, GPATCH8, AC136475.9, TOR1AIP2, SEC24A, MIS12, SMAD6, METTL2B, PLAG1, JPT2, MTHFD2, SYN2, FNIP2, OTUD6B, PNMA1, SLC38A2, RGS3, PLPP3, HLF, ESM1, EPG5, G2E3, RAP1A, ZSCAN29,
NSMAF, DICER1, DDHD2, CDKN1A, SDE2, UVRAG, HIVEP1, SH3D19, ZEB2, NUFIP2, SERTAD3, SNN, TCP1, CD2AP, SV2A, HNRNPU, FAM171B, PKP4, PPTC7, ST3GAL2, SFMBT2, IDH1, MKLN1, PPP1R37, MAFG,
CSF3, SUPT16H, SMAD7, TENT5A, TP53, BSDC1, LONRF3, ZBTB11, DOCK5, DKK1, TXNL1, ERRFI1, MIER1, EIF4G2, CENPN, SACS, FNDC3A, RBM27, PTGFRN, PTBP3, ARHGAP5, DUS2, MYCBP2, MAT2B, NF2,
SNX13, LIFR, SPIDR, CANX, ZFAND5, PHLPP2, NBR1, TBC1D5, SLC39A6, GLCE, USP25, ATF7IP, ARHGAP29, BRWD1, LRP1B, ABLIM1, CBL, FBXO41, RNF19A, METTL2A, CPSF6, WWP2, KCNK1, ACTR1A, GDI2,
GATA3, CXCL5, ERLIN2, GPM6B, QKI, AGPAT5, EIF1, FAT1, MYT1L, SASH1, LHFPL2, PTGER4, SLC38A1, WDR20, PTK2, OCIAD1, SELENOT, BOD1L1, CSMD1, ESR1, GRAMD4, FXR1, ITGA8, POLK, NPNT,
ADRA2A, ASF1B, ZFYVE21, WEE1, CAMK2A, PVR, CLDND1, STARD7, LRRC8B, C4orf46, ATL3, AC012213.5, ATP6V1A, PDXDC1, ARHGAP31, LGR4, ASXL2, UTP15, MSL1, EFNB3, ZNF24, CNNM4, CEBPA, STEAP2, PAFAH1B1,
NIBAN1, MIDEAS, PIP5K1C, ZNF532, CHCHD10, FADD, GXYLT1, DAAM1, LBR, TMEM127, ARL1, PCGF3, SESN3, TMEM268, PLSCR4, RAP2A, RGL1, ABHD2, FAM111A, AUTS2, INSIG1, RNF2, C11orf24, GPR137B, PAM,
CHKA, SPOPL, P2RY1, ARG1, EGR2, CCDC186, LRRC58, PLEKHG1, LEPROTL1, CDC6, CDK17, PPARA, TRAK1, XPNPEP3, ERGIC2, CCND2, PIK3R3, TOR1B, LAMB1, TPCN1, NPC1, REXO1, MYO18A, AP1AR, FNIP1,
ACAP2, DNAJC30, NOL7, ZDHHC21, SLC12A2, VPS54, TTC9, FZD6, PCNX4, PPIP5K2, VCL, FBXO32, SNAP23, PALLD, UBE2Z, INSM1, PSME3, RNF44, SLC7A11, ASAP1, LAMP2, UBXN1, CST3, CBR4, VMA21,
MYH9, EFNA5, GABPA, UST, ZNF217, BMP2K, ANGPTL2, EN2, DENND11, FCHO2, TPD52, MTURN, MACIR, UBE3A, GATA2, CMBL, SETD2, ZNF224, CACNA1I, FAM219A, CPT1A, EIF5, WDR72, CEP350, MTPN,
BRMS1L, HACE1, HIPK3, ARHGAP24, BCAT2, ARL10, GNPDA2, ZNF689, MEAK7, RAPGEF3, BTBD2, CDH13, SLC9A1, MACROH2A1, USP9X, GOLGA3, ZNF140, DSEL, CNKSR3, GID4, NEBL, ASTN1, SOCS6, NEFL, UGP2,
ZDHHC5, SMPD1, DAG1, ZBTB10, IFITM1, ADRB1, PPP1R2, N4BP2, SPARCL1, LHFPL6, NEXMIF, SUMF2, FUT8, ZNF121, HADHA, GIT2, SCRN1, KIF20A, DUSP1, MTMR9, ELK4, SLC37A3, CD276, COX8A, RANBP2,
USP11, NAGA, XKR7, NAPEPLD, TNS1, DPY30, CLIC4, SLC2A13, EGFL7, ARRDC4, RMND5A, CMTR2, RAB3B, LAMA4, NACC2, GEMIN2, TGFBR1, DCAF8, PLD1, NFIB, KLF3, LURAP1L, GREB1L, JOSD1, HYCC2,
SERTAD4, ENTPD5, SMURF1, FAM76B, ITGA6, SZRD1, ATP11C, CDC37L1, NR3C1, AC132217.2, NOLC1, TMEM33, KCNC4, PIGA, REST, HOXC8, COL19A1, CLGN, NAA30, CLN8, HNRNPA2B1, PIKFYVE, NXPE3, PDE8A, EEF1E1,
RPS6KB1, INO80D, GNPDA1, RAPH1, PAK2, STXBP1, F2RL1, SGK1, PPP1R3C, ARIH1, KLF2, SLC11A2, EIF1AX, ETS1, STX6, PHTF2, REG1B, SLC23A2, TMEM47, GALNT7, GART, MIER3, ZNF530, ADCY3, GSE1,
TCF4, YWHAG, EPHA4, GIPC1, IL10RB, MECP2, RPS6KA4, ATXN1, SRP9, BAK1, CNTNAP1, FAM120A, SLC2A3, PNPO, CACNA2D1, FOXO3, MORC3, KLHL11, ZNF469, SPARC, SCML1, PDHB, PSMD5, EMB, TMEM143,
ATP7B, RPA2, ZNF253, EXOC3, KIAA1549, PAX5, PAIP1, NAMPT, ELOVL4, RNF38, SENP2, MOCS2, STAM, KITLG, AP000944.5, LMO2, MSRB2, ZNF260, NSD2, OTUD3, KLHL31, VPS18, RORA, CREB1, TMED5,
CADM2, FMN2, EPS8, VCPKMT, RNF141, BMPR2, ZNF772, CPNE3, DENND6A, AIDA, CCDC71L, ASB7, PPM1H, DMXL1, AFF1, CDC42SE2, EDEM3, CPEB4, BMAL2, AHR, LTBP1, PCMTD1, NDFIP1, ARF1, NFYA,
TCFL5, TRAPPC2, TMEM255A, XTBD1, SHE, RAP2B, SMG1, PAX9, FBXO33, MFHAS1, PROX1, ZNF503, SCN2A, SAMD8, MAP3K20, ATP2B1, ZNF512B, EEA1, SPECC1L, PPP1R15B, CEP20, COL4A1, MUCL1, SIRT6, LPAR1,
INHBB, ING3, KIF1B, STX3, PDE10A, RAB5A, ULK1, RAB29, SLMAP, AL121758.1, AEBP2, DOCK9, NCKAP5, RAB11FIP1, PITPNA, MTMR6, TMEM121B, LMBR1L, ZNF721, MACF1, NEFH, ZBTB7A, ZSCAN12, TAF5L, HTT,
SORBS1, LNPK, DNAJC27, PDCD6IP, MCOLN2, ITPRIPL2, TBL1XR1, HNRNPM, CNIH1, PLAGL2, RNF215, RHOBTB3, CBFB, PITPNB, RBAK, NFIX, PSMB5, NEK7, NT5E, TFRC, AMOTL2, ARMC1, NDUFA1, LARP1, PTGES2,
KDM2A, CCAR1, CUL4A, FZD4, ARPP19, ATP2B4, CDH1, CIC, FAM168B, SNAI1, ANAPC13, HGSNAT, RBFOX1, HECTD1, ZNF148, RGS5, KLF6, ADCY9, EXOC5, CUTC, VEZF1, MRPS16, DHTKD1, MAP1B, CDC27,
NOM1, JMY, GOLGA8B, PCTP, RBL2, ITPR1, DENND5B, UQCRB, CNRIP1, CEBPB, C6orf62, STIL, HSPD1, LMNB1, LARGE1, ITM2C, CLDN11, SLC4A4, CFL2, GNAQ, SERBP1, PDZD8, MLLT10, RAB21, USP44,
PPAT, APH1B, MAL2, CLCN5, CREM, MMP16, RFX7, YTHDF3, CXorf38, LTAP1, BPNT2, SDC2, SACM1L, CASD1, AKAP10, VPS36, PLEKHA5, NOL4L, KLF4, TASOR, NAPB, ADARB2, GRAMD2B, RPP30, UPF2,
TMEM181, MAN1A1, FUBP3, VPS4B, ATOSA, NFAT5, ASH1L, CYRIB, WDR26, SSH1, HECTD2, TRNT1, DCLK1, PAPSS2, FILIP1, NF1, TXNIP, ITCH, ANK3, DPYSL3, ARMCX5-GPRASP2, FERRY3, ATP6V1B2, ALDH1A3, ADAMTSL1,
THAP9, PSMD12, GRHL1, EID2B, AP1S3, RAB12, BAZ2A, ITGB3, ABCF2, DCUN1D4, ALG10B, SRRM4, CPEB2, FAM20C, HOXD10, MRPS21, RB1, DENND4B, SERTAD2, BLTP3A, NFYB, S100A2, PIK3C2A, SRPK2, DDIT4,
EML4, STX16, NFYC, HECW2, YOD1, SLC6A15, CDK6, AXL, NKAPD1, SATB1, RAB6B, GRAMD1B, CHRM2, GTF2A1, C2orf69, HNRNPH1, PRR16, GOLGA4, MTMR4, AHCYL1, SMIM11, RPL22, SLC45A3, RABGAP1L, ADD3,
RBM10, TOB1, C19orf12, ONECUT2, FAM91A1, ZCCHC14, SPRYD4, RDH10, CHP1, LYSMD3, GAP43, SLC22A9, PMEPA1, SLAIN1, C21orf91, NUP43, PEAK1, DHFR, SLC6A14, RPL15, NECAP1, BCL9, FECH, ADGRG6, KIDINS220,
TOB2, AZIN1, RPE, GTF2E2, MED19, ANP32E, TAF15, APPL1, BCL10, JARID2, UBXN4, SQLE, CALM3, TBC1D8, RPL26L1, HCN2, NFIC, ABL2, CCNG1, TMC7, TMT1A, RAB14, CIAO2A, TRAK2, ZNF365,
VPS37B, BLZF1, ADM, ZNF322, MIB1, LRCH1, PRDM15, CCNC, ULBP2, ETAA1, UBE2G1, GGA3, OPA3, XYLT2, TARBP1, ABHD17C, ASPH, MIA3, CYLD, NCOA7, AHCTF1, FOXN3, CDK13, TGFB1I1, USP28,
FGF2, YIPF4, SKI, NUAK2, ZNF264, PTPN12, GPBP1L1, DYNLT3, LATS2, MRTFB, EVI5, NCK2, ARL5B, SNX18, GOLGA8A, CHIC1, RBPJ, RBFOX2, OTULIN, COL27A1, WDR76, TAB2, PTPN11, YAP1, NOL11,
DDI2, PPIC, PDS5B, SLC46A3, TPPP, CAPRIN2, DNAJB12, PDE4D, TENT2, DORIP1, EPC2, ZSCAN18, CCDC85A, BICD2, MAP2K4, TM9SF3, GATAD2B, SPOCK2, WDR43, HERPUD2, MBNL1, GLRX3, MEF2D, TNFRSF19, SETD5,
RPL37, MCL1, POLR1B, TPM4, ILF3, GBP3, NCOA3, ZNF521, FBXO30, PPID, RNF11, ARRDC3, LPL, SLX4, DIRAS1, TENT4B, HACD3, LMBR1, PCDH11Y, ACOX1, CNOT6, MAP3K21, KIT, GAN, PIM1,
PDPN, PDE3B, CALD1, IRX2, GATA6, ADAM19, TEF, TOP1, TNPO1, LAPTM4A, KIAA1671, SLC9A2, PARD3B, USP45, BLTP1, BCL7A, SLC25A16, BSN, GDF11, WASHC5, NUCKS1, ZFHX3, NPTN, CTDSPL, SF1,
LDHA, KDM7A, RTN1, PIK3CB, DUSP10, STS, MTMR1, KDSR, PTPN4, STX11, RAB6A, ADO, ANKRD13C, STC1, GABRA2, GCLC, KLHL18, ZNF711, ENPP4, ZNF813, PGRMC2, CEP170B, DMD, PRNP, FAM135A,
EIF3J, LYRM7, TMEM184B, SRPRA, KLHL3, TMEM267, HAS2, RAD21, XRN1, CISD2, SLC4A7, MBOAT1, MYO1C, CD9, PCDH20, SPATA2, GFPT2, POU2AF1, CAMTA1, USF2, ACVRL1, CUX1, RSBN1, FKBP1A, FHIP2A,
SASS6, ZRANB2, UBE2D1, C6orf120, MYO1B, GPR180, CCDC85C, IGF2, FOXG1, ACTR3, SCAF11, MBOAT2, RRN3, CCDC117, FAM110C, ALG10, LDHB, PRKCE, NAB2, STX17, DUSP6, GABARAPL1, PSMB6, SYTL5, PFKM,
COL5A1, SHISA5, RPS24, TSC1, RBBP6, CBX4, RYBP, DPY19L4, PRDX3
